Phenotype: osmotic avoidance defective
Species: Caenorhabditis elegans
Database: WormBase phenotype annotations
Description: Failure to execute the characteristic avoidance response to solutions of high osmotic strength as defined by control animals.
Identifier: WBPhenotype:0000249
Parent terms: is a osmotic avoidance variant

Genes whose perturbation gives this phenotype (41):
- che-1 (C2H2-type domain-containing protein;Transcription factor che-1): (allele) WB:WBVar00095114
- che-10 (Rootletin): (allele) WBPaper00002087; (allele) WB:WBVar00144320
- che-11 (WD_REPEATS_REGION domain-containing protein): (allele) WB:WBVar00144321
- che-12 (Crescerin-like protein che-12): (allele) WB:WBVar00144323
- che-13 (Intraflagellar transport protein che-13): (allele) WBPaper00002087; (allele) WBPaper00035071
- che-2 (WD_REPEATS_REGION domain-containing protein): (allele) WB:WBVar00143695
- che-3 (Cytoplasmic dynein 2 heavy chain 1): (allele) WBPaper00000082; (allele) WBPaper00002087; (allele) WB:WBVar00143763
- daf-10 (Intraflagellar transport protein 122 homolog): (allele) WBPaper00000082; (allele) WBPaper00002087
- daf-19 (RFX-like transcription factor daf-19): (allele) WBPaper00004071
- daf-6 (SSD domain-containing protein): (allele) WBPaper00002087; (allele) WB:WBVar00143954
- dyf-1 (Tetratricopeptide repeat protein 30 homolog): (allele) WBPaper00002087
- dyf-11 (TRAF3-interacting protein 1): (allele) WBPaper00031375
- dyf-17 (Verprolin): (allele) WBPaper00039866
- dyf-18 (Protein kinase domain-containing protein): (allele) WBPaper00039866
- dyf-3 (Clusterin-associated protein 1 homolog): (allele) WBPaper00002087
- dyf-4 (Protein dyf-4): (allele) WBPaper00002087
- dyf-6 (Intraflagellar transport protein 46 homolog): (allele) WBPaper00002087
- dyf-9: (allele) WBPaper00002087
- fipp-1 (Pre-mRNA polyadenylation factor Fip1 domain-containing protein): (allele) WBPaper00046960
- glr-2 (Glutamate receptor 2): (allele) WB:WBVar00000111
- grk-2 (G protein-coupled receptor kinase 2): (allele) WBPaper00013467
- H01G02.4 (BRCT domain-containing protein): (allele) WBPaper00039866
- kvs-1 (BTB domain-containing protein): (RNAi) WBPaper00005801
- mksr-2 (B9 domain-containing protein 2): (allele) WBPaper00060708
- mpk-1 (Mitogen-activated protein kinase mpk-1): (allele) WBPaper00037875
- mps-1 (MiRP K channel accessory Subunit): (RNAi) WBPaper00005801
- neg-1 (Negative Effect on Gut development): (allele) WBPaper00046960
- nlg-1 (Carboxylesterase type B domain-containing protein;Neuroligin-1): (allele) WBPaper00035582; (RNAi) WBPaper00035582
- odr-3 (Guanine nucleotide-binding protein alpha-17 subunit): (allele) WBPaper00001786
- osm-1 (Intraflagellar transport protein osm-1): (allele) WBPaper00000082
- osm-10 (Major sperm protein): (allele) WB:WBVar00090216
- osm-11 (Notch ligand osm-11): (allele) WB:WBVar00090218
- osm-12 (BBSome complex member bbs-7): (allele) WBPaper00019165
- osm-3 (Osmotic avoidance abnormal protein 3): (allele) WBPaper00002087; (allele) WBPaper00024501
- osm-5 (Intraflagellar transport protein 88 homolog): (allele) WBPaper00000082
- osm-6 (Intraflagellar transport protein 52 C-terminal domain-containing protein): (allele) WBPaper00000082
- osm-7 (uncharacterized protein): (allele) WB:WBVar00090198
- osm-8 (Osmotic avoidance abnormal protein 8): (allele) WB:WBVar00090200
- osm-9 (Ion transport domain-containing protein): (allele) WBPaper00002930
- pkc-1 (Protein kinase C;Protein kinase C-like 1B): (allele) WBPaper00037875
- wdr-60 (WD Repeat protein): (allele) WBPaper00050371
